# peptidyl-glutamate ADP-deribosylation

Organism: Canis lupus familiaris
Source: Gene Ontology annotations
Aspect: biological process
Evidence codes: IEA electronic annotation

The removal of ADP-ribose from ADP-ribosylglutamate.

Genes annotated directly (3):
- OARD1 (O-acyl-ADP-ribose deacylase 1): involved in, IEA
- MACROD1 (mono-ADP ribosylhydrolase 1): involved in, IEA
- MACROD2 (mono-ADP ribosylhydrolase 2): involved in, IEA

Identifier: GO:0140291
Parent terms: is a protein de-ADP-ribosylation
